Organism: Xenopus tropicalis
Source: Gene Ontology annotations
Aspect: molecular function
Evidence codes: IBA biological aspect of ancestor; IEA electronic annotation; ISS sequence or structural similarity

Genes annotated directly (6):
- LOC101733151 (uncharacterized LOC101733151): enables, IEA; IBA
- rgs10: enables, IEA
- rgs14: enables, IEA
- rgs22: enables, IEA; IBA
- ric8a (RIC8 guanine nucleotide exchange factor A): enables, ISS; IEA
- ric8b (RIC8 guanine nucleotide exchange factor B): enables, IEA; IBA

Genes annotated directly: enables, IBA (4):
oprm1, gpsm1, adgrv1, gpsm2

GO term: G-protein alpha-subunit binding
Binding to a G-protein alpha subunit. The alpha subunit binds a guanine nucleotide.
Identifier: GO:0001965
Synonyms: G-alpha protein subunit binding
Parent terms: is a protein binding
